Gene list: Dauer formation WP580
Species: Caenorhabditis elegans
Database: WormEnrichr library WikiPathways 2018
Set type: genes taking part in a curated pathway

Genes (23):
akt-1, daf-11, daf-14, age-1, rle-1, daf-3, daf-1, daf-18, hsp-90, tax-4, daf-12, akt-2, tax-2, daf-4, ftt-2, daf-16, daf-5, daf-2, daf-8, daf-28, daf-7, daf-9, pdk-1
